# laminin-8 complex

Organism: Homo sapiens
Source: Harmonizome dataset COMPARTMENTS Text-mining Protein Localization Evidence Scores
Set type: cellular component
Association: protein-cellular component associations from automated text-mining of biomedical literature
Measurement: association by text-mining

A laminin complex composed of alpha4, beta1 and gamma1 polypeptide chains. (Gene Ontology, GO_0043257)

Genes (30):
- LAMA4 (laminin subunit alpha 4)
- LAMB2 (laminin subunit beta 2)
- GPC1 (glypican 1)
- LAMB1 (laminin subunit beta 1)
- ITGA6 (integrin subunit alpha 6)
- CTSF (cathepsin F)
- ITGA3 (integrin subunit alpha 3)
- NID2 (nidogen 2)
- GLIS2 (GLIS family zinc finger 2)
- SDC4 (syndecan 4)
- FBLN1 (fibulin 1)
- FBLN2 (fibulin 2)
- SLN (sarcolipin)
- COL4A1 (collagen type IV alpha 1 chain)
- COL4A5 (collagen type IV alpha 5 chain)
- TFRC (transferrin receptor)
- FN1 (fibronectin 1)
- ITGB7 (integrin subunit beta 7)
- ITGB8 (integrin subunit beta 8)
- ITGB6 (integrin subunit beta 6)
- TIMP3 (TIMP metallopeptidase inhibitor 3)
- CD163 (CD163 molecule)
- ENO1 (enolase 1)
- MCM8 (minichromosome maintenance 8 homologous recombination repair factor)
- ITGB4 (integrin subunit beta 4)
- ITGB2 (integrin subunit beta 2)
- FBN1 (fibrillin 1)
- ITGB1 (integrin subunit beta 1)
- ATR (ATR checkpoint kinase)
- NID1 (nidogen 1)
